regulation of kinase activity (GO:0043549)
Caenorhabditis elegans, WormEnrichr library GO Biological Process 2018

Set type: genes annotated to a Gene Ontology biological process

Genes (33):
old-1, R09D1.13, kin-36, let-23, R09D1.12, F11E6.8, vacl-14, W03A5.1, W04G5.10, kin-30, ver-1, flor-1, kin-9, F09A5.2, ver-4, vab-1, F59F5.3, old-2, shc-1, ver-3, lin-18, kin-16, scd-2, kin-15, egl-15,
daf-2, B0252.1, F25B5.5, kin-23, Y50D4B.6, cam-1, svh-2, F09G2.1
